Gene set: Nasopharyngitis
Species: Homo sapiens
Database: Harmonizome dataset DisGeNET Gene-Disease Associations
Description: A nasopharyngeal disease which involves inflammation of the nasal passages and upper part of the pharynx. (Human Disease Ontology, DOID_10460)
Link: https://www.disgenet.org/browser/0/1/0/C0027441
Set type: disease
Association: gene-disease associations curated from genetic association studies
Measurement: genetic association by data aggregation from genome-wide association and other genetic association studies

Genes (17):
GRIN2A PLAC8 ACTB CD163 PPARA APCS BCR NDUFS4 MAP3K5 AMELX E2F2 PTH MTOR PDLIM7 DPP4 VIM LRRC4
